Organism: Mus musculus
Source: Gene Ontology annotations
Aspect: biological process
Evidence codes: IEA electronic annotation; ISO sequence orthology

Genes annotated directly (2):
- Plk1 (polo like kinase 1): involved in, IEA; ISO
- Misp (mitotic spindle positioning): involved in, ISO

Further genes annotated to more specific terms (7):
- Ppp1r9b (protein phosphatase 1, regulatory subunit 9B)
- Epb41 (erythrocyte membrane protein band 4.1)
- Numa1 (nuclear mitotic apparatus protein 1)
- Epb41l2 (erythrocyte membrane protein band 4.1 like 2)
- Gpsm2 (G-protein signalling modulator 2 (AGS3-like, C. elegans))
- Gnai1 (G protein subunit alpha i1)
- Sapcd2 (suppressor APC domain containing 2)

GO term: regulation of protein localization to cell cortex
Any process that modulates the frequency, rate or extent of protein localization to cell cortex.
Identifier: GO:1904776
Synonyms: regulation of protein localisation to cell cortex
Parent terms: is a regulation of protein localization to cell periphery
Regulates: regulates protein localization to cell cortex
Child terms with annotated genes: regulation of protein localization to actin cortical patch (1); negative regulation of protein localization to cell cortex (1); positive regulation of protein localization to cell cortex (6)
